Organism: Homo sapiens
Source: Enrichr library CellMarker 2024
Set type: marker genes of a cell type
Resource: http://bio-bigdata.hrbmu.edu.cn/CellMarker/

Genes (16):
AMBP ANXA4 BICC1 BMPR1A CFTR HNF1B KRT19 KRT7 KRT8 MMP7 MUC6 PDX1 PROM1 SCTR SLC4A4 SOX9

Gene list: Ductal Cell Pancreas Human
